Organism: Homo sapiens
Source: Enrichr library TargetScan microRNA 2017
Set type: predicted targets of a microRNA
Resource: http://www.targetscan.org/

Genes (1813):
PCARE, DNAL1, TMEM164, CXCL12, SLC35A3, CORO7, KLF12, QPRT, ZRANB1, TRIM37, HEYL, ALX4, SORCS3, MBL2, NUDT18, A1CF, TFAP4, AKAP6, AFDN, CD164L2, GFAP, LIF, RUMY2, VAX1, RFLNA,
NINJ2, PSKH1, HSD17B13, PCYT1B, CAPN1, FBXO28, ANKRD13A, B4GALT6, ASAP1, ACACB, MTRF1L, SFMBT2, ZNF41, TMEM231, UBA2, EMCN, ATXN1, FAM131B, SRGAP3, C1orf21, SRSF12, PDE6A, ANXA10, ETS1, GCHFR,
MGAT4A, AKAP11, POFUT2, CD302, PTPRD, WFDC3, TMEM240, CFTR, CAB39, KCNN3, ATP9A, FN3KRP, C19orf38, BDH2, APMAP, CNIH2, TMEM268, TSSK1B, ASB1, LAMC2, KLHL42, GALNT10, TMEM101, TUB, DCLK1,
STX4, TLR6, CR2, RAB3GAP2, TEF, CAMTA2, CHML, PTPN14, MTFMT, MAP4K4, NSD2, ARHGAP35, AP1S1, SEPTIN5, ZNF319, MBNL1, EGLN1, PNMA8B, NINJ1, ZG16, EXD2, IPMK, PRX, CYBRD1, ST8SIA4,
ARF3, BACE1, RDH13, TBC1D24, ATXN7L3B, ASCL2, ASPH, AQP2, TRIM71, RXRA, FAM153A, LAMP2, SPRY1, SDC4, ANXA6, WNT10B, IFNA16, SLC39A7, UBE2R2, IL1RN, AHCYL1, TAOK1, CRCP, C3orf70, SYNGR2,
PLD2, SHISA2, MBNL3, CPSF7, BDKRB2, CRTC3, CREB5, CLCN7, C6orf132, SRL, NIBAN1, MCUR1, SSTR5, TMEM212, FRS2, IFNA2, ANKRD20A3P, TMCC2, HR, ADD1, DIP2A, MRTO4, TENM2, PRODH, BNIP2,
KCNJ10, FOXL2NB, PPM1E, TNPO3, SLC9A1, CDCP1, CSF3, ELL3, SLC24A2, GABPA, LTBR, VAMP1, PARP1, LRRC73, PROK1, KIF1B, SLC1A1, CD8B, PSMD9, CDKN1A, TMEM135, TEP1, ZBTB41, GRIP2, ATP6V0A2,
TSPAN2, NF2, MAGEB6, KCNJ8, TRUB2, STARD8, TMEM80, VEGFA, BCCIP, RAPGEF5, FBXW4, LRRC55, HUNK, TADA1, TPI1, ISX, ABCG4, PLD6, ADCYAP1R1, CPLX2, TMEM92, SH2D5, AGO1, TRAF5, CPTP,
STUM, STRIP2, FGD5, COX15, CHRNA3, SPOCK2, DOK6, SLC1A2, ZSWIM4, PREB, SEC14L2, GOLGA6C, CES3, FOXO3, PBX1, TMEM59L, SRSF3, PMM2, ZNF512B, GAA, SLC29A2, SLC1A4, PAPSS2, KCNE1, SLC35E2B,
MOB4, ARNT2, TAOK2, AHCYL2, SERPINB5, PSMG3, EIF5A2, SND1, ZBTB10, RNF220, PCDHB16, KRT77, PDE5A, MARK2, C7, HDAC7, RNF121, TRIM7, NKPD1, ERBB3, SLC28A1, LMBR1, SLC66A2, SEMA7A, NDUFAF7,
NCDN, RAB35, BHLHE22, L2HGDH, IFRD2, PLEKHF2, ACVR2B, FBXO21, MAST4, GOLGA6D, GYS1, PKM, MIMS2, UBTD1, FLT1, SCN4B, PARVA, ZC3H4, ATP8B4, LRP6, SPATA31D3, SCNM1, SLCO4A1, FBXO41, ADCK5,
ITPK1, NFKBIB, PHACTR2, GPA33, LSMEM1, ARID4A, CACNA1E, SEMA3F, NCKAP5, RCSD1, PPP2R2A, CLCN6, MALT1, CLIC5, B3GAT1, HAS3, FAT4, SHF, OTP, SCAI, LIN7C, SOX4, RSL24D1, KCNJ12, APLNR,
RNF180, CCL22, RASSF1, TELO2, REST, NIN, TAPT1, GRIA3, FBLN7, APOL6, GOLGA6L10, KLHL4, NLRC5, DNAJC5, GPR26, TBC1D2B, CHRM2, CTSF, KCNJ2, CFAP161, TNRC6B, PM20D1, EPHA3, NAA25, UBOX5,
AFF2, PDCD11, IFNA21, TP63, CNGB3, SEMA3D, MAPK1, EXTL3, CACNG8, MGAT1, CCDC6, CABLES1, TLR4, HOXB4, SVOP, C1QTNF2, CYP11B1, INKA2, HDDC2, SNX27, MBOAT2, PPP1R16B, MBTPS2, EPN3, PDZD7,
SERPINA4, RAD51B, RNF43, ATP5IF1, SPATA31D4, SYT2, TRPM2, ADM2, ZBTB46, ZNF696, DNALI1, ADAM22, ARL8A, TBC1D10C, FOXK1, PTER, PTPN5, DRC8, ANTXR2, DAGLA, BRWD1, KITLG, DCAF8, AOC3, AKIP1,
HYCC2, LHFPL5, CBX2, ARAP2, HOOK1, SEC16B, CTNNA2, RAB15, SPTBN2, TMPRSS13, NAA38, GJC1, DDA1, KSR2, ATXN10, GRIA1, PRMT2, R3HDM2, AGPAT4, MAP7D3, CACNA1D, TMEM218, SREBF1, DLG3, FBXL3,
BMERB1, MAP2K7, MYT1, ARSJ, USP47, TVP23B, EPB41L5, TP53I11, MXD4, ABI1, SMYD1, DPP9, STEAP2, TBC1D8, TMCO1, SLC30A9, TMEM121B, FURIN, IL13RA1, SIPA1, PLBD1, PRIMA1, PTGER4, PPP2R5B, ZNF429,
RBM28, SOCS4, IP6K2, BNIP5, NR1I2, ZFHX4, TMEM105, PGM2L1, CEND1, TTYH1, HEPACAM, UBE2W, SIAH3, HOOK3, ARHGEF26, OPCML, FGF5, FECH, ZBTB24, LRP8, SCN2A, MIER1, RGS6, OR51E2, STX6,
SHISA7, RAX, ZNF662, NPLOC4, ST20-MTHFS, ARHGAP32, RNASEL, KLF13, EPHA10, GABBR2, NUFIP2, ANKRD7, PDCD1LG2, PLPP3, ZFP3, GPAT4, F2R, SMIM21, SEC24A, MDGA1, GABRA3, RPS24, COA8, YRDC, DPCD,
GGA2, DDX54, AAK1, STK32B, KRT85, MXD1, ST3GAL1, SEPTIN8, NEMP2, DGCR8, TBCD, VEPH1, SLC6A6, ACSM5, DGKD, ZNF678, KY, TBC1D13, TEAD3, ADGRD1, RAB11FIP1, CNOT4, NTM, CERK, RHOBTB1,
MBOAT1, BRWD3, SH3PXD2B, ZNF576, RBSN, MAP2K5, ZNF652, EPB41, IGF2, RAB3B, TSPAN11, SLC35B4, ICA1, WHRN, POTEM, SCTR, BRPF1, SUDS3, PLXNC1, HMOX1, GOPC, ATP1B4, MAB21L3, SRP9, TIMP2,
CRMP1, BCL11B, OTUB2, LAMTOR3, MNT, FAM53B, LILRA6, ITPRIP, FUT7, NCAPD2, PRSS35, TSSK6, INHBE, MICAL3, MTR, HNF4G, OR51E1, IQSEC1, MLXIPL, NEFH, DNAJC27, CHMP1A, DSEL, SAMD12, C8orf44-SGK3,
SFMBT1, GDE1, KMT2E, RBM22, RLIM, ZNF286A, SLC16A10, YTHDC1, RPH3A, IGFBP3, EFNA3, CLN8, ZBTB3, PTGDR2, DLL4, TAPBP, CYB561D1, ATP2A2, COX6C, SMARCAD1, IL4R, C19orf25, IFITM5, PTGFRN, KLHDC7A,
LELP1, ADRA2A, MC1R, CD93, PTBP3, SNX29, TNFSF8, UBTF, AHRR, OR2C3, RAB36, TET3, ARHGAP44, ANKH, AK3, GARRE1, ODF2L, POLR2D, PPP2CA, LRPPRC, LZTS1, SLC23A1, SYNDIG1L, TOB1, NR2C2,
TUSC2, CLDN3, TNPO2, UBE2H, MTPN, GRK2, FAM13A, C2orf72, RRP7A, UGT3A1, P2RY8, PTGR3, IYD, TSPAN14, MME, CCSER2, RALGAPA2, LRRC32, SYPL2, AARSD1, TCEAL6, CHST1, ZNF804A, POP1, UNC13B,
TMEM150C, BDH1, SLC67A2, TMEM25, C17orf100, PAPOLG, NPTXR, UBR7, TFDP2, PPIL6, GNA13, SEMA5A, ZBTB20, STAMBP, ZSWIM5, SMIM12, SPRYD3, PPP2R5D, MZB1, SLC35D1, GANAB, FAM168B, SYNGR1, XPNPEP3, COX19,
TVP23C, GHSR, ULK3, SLC38A1, TBL1X, EDC3, NCMAP, DES, L3MBTL4, E2F1, JDP2, SIRT5, PHC1, RBL1, CDON, SLC24A1, KCNC1, TRPM8, ARIH1, SLC46A1, KCNT1, NANP, MSRB2, DTD1, AMER1,
CLOCK, ACVR1C, LY75-CD302, RCOR2, GGA3, PLEKHB2, MMP2, SMDT1, CARD10, MYSM1, CXCL10, SSTR3, IFITM10, MRPL50, GRIK3, TCF7L1, TANGO2, SMOC1, ZNF529, PDSS2, CDS2, GPR180, HES6, TIMM10B, ZNHIT6,
LYPD6, BMF, IRAK3, UST, FBN2, PRKCE, SFT2D2, SLIT1, LRRC31, NNAT, IP6K1, NAT9, ZKSCAN1, SPTY2D1, NR3C2, POLDIP3, CDHR5, SLC9A2, DRC4, PITPNB, CCDC3, CHST10, PDE8B, KPNA6, FGD1,
ZKSCAN8, RUNDC1, KCNQ3, FBXL20, SPAG6, CEBPB, TNFRSF13B, ZNF865, GPR155, TNK1, C10orf71, LTBP2, ZIK1, SAP18, CCND1, ZNF549, GALNT17, NT5DC3, RIMKLA, GNAT1, PSMD8, RNF170, HOMEZ, SLC14A1, RIPK1,
MYO18A, C10orf67, KIT, KCNAB2, KIRREL1, NHSL3, WDR81, BAHD1, CDKAL1, IFNA10, AK4, ANGPTL7, CDC14A, RAI14, ADD2, NAGA, CDX1, SPATA16, PRDM2, ALPK3, SNX8, PRKACB, GPBP1L1, CHAD, ACOT13,
TTC23, CHST7, NXPH3, EGR4, BTBD9, PRAMEF17, MRS2, MUC6, C19orf48P, SASH3, HTR7, PRKCH, CENPBD1P, USP12, ECM1, CMTM6, SRXN1, GMNC, ARIH2, DNMT3A, SNHG32, ZSCAN25, CBFA2T2, CACNA1C, SREK1IP1,
EGFLAM, RPS6KL1, MORN4, FRAS1, INPP5A, UTP25, PLA2G4F, SS18, ZIC4, GALK2, PTCD1, ORAI2, HMCES, MMAB, HEPHL1, TRIM67, SMIM3, ASH1L, PAGR1, KMO, CSPG4, AVPR1A, LCOR, ABAT, BEST3,
CTIF, DNASE1L2, MCC, GNG4, PTPRB, SAR1B, LANCL1, PTP4A2, OPA3, SYNPO2, TP53INP2, PREPL, SLC7A1, PIK3IP1, LRRFIP2, ACBD3, TRDMT1, CCNE2, DGKQ, ERC1, SNAI3, KIF13B, S100A4, CIBAR2, TMCC1,
STK17B, LCLAT1, AIFM2, GIPC2, WBP2NL, MYCL, RTCA, PAQR8, SECISBP2L, MTHFS, DIDO1, CA5B, ZNF174, ESR1, NCS1, CPNE9, TTC28, TRIM17, SHOX2, MRPL30, RUMY1, TBC1D3, ARL4A, ART4, PDXK,
TYK2, CHD7, IFNA17, MOCS1, SCRT2, PGR, PNPO, FADS2, LINC00598, TSPAN13, PRY, EFHC1, MAPT, MTMR3, DDB2, GLYAT, CIMAP3, SF3A1, ELL2, SEMA4G, AFF1, PWWP2A, MAPKAPK2, BLTP3A, TNFRSF14,
TEDDM1, NR1D2, USH2A, CDC42EP3, TBC1D30, CYBB, PLA2G12A, WDFY1, CSRNP1, MLC1, HIF1AN, HEG1, CMTM4, ZHX3, EN2, STX3, PLCB4, RHOXF2B, EHHADH, KRTAP10-12, CDK3, TAGAP, CACFD1, STIM1, DOK3,
NCAPH, GATAD2B, EYA3, CCDC186, USP49, DIABLO, XPO4, MAGEA5P, PNLIPRP3, URB1, MECP2, AEN, USP33, SYNRG, LHFPL1, CAMSAP1, PAICS, TBC1D8B, KCNA1, COLGALT1, SEMA3C, S100B, SELENOI, PRKCB, TBC1D5,
CLCN4, FRMD4B, RIMS4, PLXNA1, LDLRAD2, DGKG, THSD4, ZNF451, IQSEC2, RAB3IL1, DDX10, CRTAP, TLK2, GLIS2, NUTM2D, SCARF1, ZNF365, CCDC14, IGF2BP1, PRPF40A, POPDC1, PXMP4, TOB2, NRIP1, CD276,
APOLD1, TRAPPC8, CDK13, PHF8, MATK, SGSH, IL1R1, USP6NL, GOLGA3, SEPTIN9, HIC2, TMEM236, HDAC9, OLFM4, MMP3, ZNF420, SGSM2, NFASC, TTPAL, TMEM182, ENTREP3, FSTL4, SLC27A1, GOLGA7B, SLC2A12,
GUCA1A, ACAN, FEZ2, MARK4, MESP2, UBN1, MMP14, MVB12B, RIC8B, CDH2, HPCAL4, SCN2B, ZSCAN29, GPR78, YPEL1, MUC7, DNAJC15, STAT3, TMEM129, MYO9B, CBX7, CD2BP2, PITPNA, ZSWIM6, RASAL1,
LACC1, DPH3, RBAK, PDP2, SPATA6, JRK, TNFRSF8, MMS22L, TSPAN17, MS4A10, GLUL, SHISA6, BCL7A, FAM167A, ALG9, ADAMTSL5, TNRC6C, PTPRG, PDS5A, VSTM4, C12orf75, SHOC2, RUMY4, FOXM1, F7,
HSPA12B, C15orf62, RCBTB1, GRIN2A, DCAF15, JAK1, THAP3, TRMT10A, PXT1, SGK3, SLC6A19, BEND4, CHURC1-FNTB, SLC6A15, ZBTB6, C22orf46P, CDC42BPA, HDLBP, IST1, GFER, LARP1, LUZP1, SMAD9, KIAA0930, SC5D,
KCNK3, RNMT, ITGA3, ZNF704, ARHGAP27, CDHR1, SARM1, RNF149, RNF145, SH2B3, ADH5, AARS2, SLC16A2, MRPS25, RECK, RBM8A, PHOX2B, RPL27A, PRKAG3, AP2B1, RAB6B, CIMAP1C, MRTFA, ADAT2, GSTM2,
RHOXF2, PFN2, KCNE3, CANT1, SNX30, SMC1A, ADAM11, DNAJC30, CDK5R1, PSIP1, CPEB3, SIRPB1, C19orf47, NAV1, SESN2, SAPCD2, PI4KB, TMEM169, TLN2, YIPF6, CTPS1, ZFAND5, NUTM2G, UQCC1, RIGI,
SWAP70, IRF1, KCNC3, CACNA1B, PACSIN1, HSPB7, ZNF793, ZNF69, DEDD2, RAB4A, MTFR1, IPO5, IFFO2, DHRS11, GOLGA6L9, DEPP1, SOX11, ZNRF1, IFNA4, MFNG, SPRN, FMNL3, KBTBD12, PPARD, CCDC120,
FASTKD2, AP3D1, COL26A1, ZNF75A, C3AR1, SLC25A10, CHD2, MYRIP, HELZ, TGFBR3, CHRNB4, PRDX6, CSRNP3, ZFTA, LZTS3, SEMA4C, STRBP, LAPTM5, PTDSS1, ZC3H12B, IGSF9, ZNF28, SLC39A3, WSCD2, FAM135B,
HHLA1, TOM1L2, PFN4, PARM1, SPINDOC, H6PD, AVPR1B, GTF2H5, MRPL49, POLR2K, TBC1D21, DUSP26, ST6GAL2, NDUFAF5, DLG2, TEX22, DCP1A, ST8SIA3, ANKRD52, PHF21B, CMKLR1, GATA4, RELB, KL, THAP11,
EPO, THEM4, TNNI1, CYP39A1, SP6, ATP6V0D2, ZFYVE27, ZBTB5, CDCA8, BCLAF3, ZC3HAV1, GSG1, NPM1, GFOD1, CYB5R3, XKR7, SCARA3, PDXP, PITPNM3, RPL37, IQCF2, WNT7B, PDZD11, ERG, ZNF445,
MYORG, CTDSPL2, MTREX, TIPARP, DELE1, GPR173, FBXO39, FEZF1, COL4A4, UBXN6, MAN2A2, VPS28, EPHA1, GLYATL1, UCN, PHAF1, BTG2, SCN5A, FNIP2, ELAPOR1, SCN4A, CFAP97, CCDC13, POF1B, FBXO6,
LYRM9, HOXC13, ABL1, GBP3, FAM199X, ZDHHC21, GOLGA6A, TOMM6, HSF1, RFWD3, GATA2, AKAP13, KIF21B, WBP11, NDE1, TAF8, FAM110B, DOCK3, TRPM6, TRAF3, UBAC2, CALHM2, SYT1, FAM110C, SSTR1,
PSAP, JAG1, CD200, UBASH3B, UVSSA, PIGK, LMO4, TMED10, RAB13, GJB3, GDF11, EXOC4, HRCT1, SEZ6, ABCB9, EXOC2, CACNG7, C6orf47, EHBP1L1, SIRPG, TDRKH, CCDC184, DMP1, KCNJ11, ADCY1,
RNASEH2C, PRKRIP1, KSR1, PPM1H, ZMIZ2, LMLN, PKD1L1, SDR9C7, FUCA2, A4GALT, ANO3, CLSTN2, LSS, NCK2, BANK1, LGALS8, FOXJ2, PKNOX1, AMOTL1, PRXL2B, TOR1B, AFAP1, KLK2, STMN3, GMEB1,
SV2B, UCHL5, GID4, MRTFB, TIPE2, ZNF787, SMARCC2, PSMD3, NDST1, CISD2, SLITRK4, TMEM120B, TNFRSF11A, ACSM2A, TMEM97, SCAF11, SP7, IFT81, DSC2, SYNM, TRDN, RAB17, GRAMD4, HEPH, SNRNP48,
SCMH1, IL10RA, ZBTB34, HARS1, KRT80, SFRP5, FAM13B, FERD3L, WTIP, KLHL25, CASC3, CAB39L, DCAF12L1, PCBP4, ZNF202, SLC5A12, DCTN5, SLC39A8, MRPL42, PLEKHG5, RNF4, ZNRF3, CIITA, DCC, ZYG11B,
ARHGAP26, ICAM1, SACK1A, KCNJ13, PECAM1, PLA2G4C, CEP85L, GOLGA6B, CMTR1, TGS1, FOXD1, PAFAH1B1, PCNT, FSTL3, PPP1R1B, WASF2, SLC39A10, UTP4, PANK3, STX12, UQCRB, CDK18, CDC6, SAP30BP, ECE1,
B3GNT7, PAFAH1B2, PRRG2, LIN28B, KRTCAP3, PLCB2, RAB11A, HIC1, PDLIM4, ZNF517, HDAC4, F2RL2, NACC2, TBC1D20, TNFRSF13C, E2F6, CWC25, ARGFX, NSD3, KIAA1671, C1QTNF3, BORA, SLC9A6, FCRL1, TRIM10,
GPI, FUT6, PLCL1, DHX33, FLI1, ZNF710, LPGAT1, FAM53C, ANKRD34C, ALS2CL, LSM5, PRLR, THEM6, TASOR, BAIAP2, PRCD, BORCS8, GABRE, COL22A1, DCAF1, SUN2, DENND1A, SPRY3, LINC03040, PITX1,
KCNQ1, NCAM1, AKT2, TMOD2, MOB1B, BAZ2A, COX10, SLC37A2, GAS1, YJU2, RAD18, RHOBTB2, ZNF106, BRIP1, FCMR, TMEM184A, TMPRSS2, LRTOMT, SENP7, KAT14, CYCSP5, GJA4, CORT, DDX31, HS6ST2,
SLC6A3, ZXDC, ADCY6, STS, STK35, NUDT21, ARK2C, FAXC, EMILIN3, APOOL, RAPH1, PGAP6, GSE1, ANKRD49, NAA30, GLI4, CFAP263, EDEM1, CDC42EP4, TMSB10, SERPINB9, ATG12, TRIM44, DCAKD, COL25A1,
TCHP, GAS7, ZNF648, ATG10, IKBKB, GPR4, CYP7B1, GID8, TIRAP, SNRNP200, SPACA7, SDHAF2, LIMCH1, ZBTB7C, EPB41L4A, BTN2A1, CENPS-CORT, WNT3A, PDE1B, IDI2, JADE2, GPR183, ZNF213, TAB3, FLYWCH1,
ZMYM2, RNF207, CTC1, OSBPL5, CDK9, RAB27B, COPS7B, GAGE1, ZNF286B, THBS3, TCAP, ATRNL1, CEP170B, ATXN7L3, SCAMP5, PTPRT, SEC22C, MKNK2, ATG4B, ANKRD23, WIPF2, OR10Q1, C1QTNF8, TLR2, MAPK6,
ADAP1, BRSK2, CCDC50, WDTC1, ZNF219, CLMN, ATP5MF-PTCD1, IFNA8, ABCD3, RAB6C, PKP2, ATRN, SMO, SLC25A24, NTRK2, ZNF500, SCG3, SLC12A5, RNF14, TCTA, REEP1, ALDH3A2, SHISA9, TRIM66, SLC22A23,
SOX12, LHX6, CRKL, C5AR2, ISY1, CERS6, CRHR1, MRI1, PRY2, CPSF4L, EPB41L1, BCL2L13, ANKS1A, SH3RF3, TTLL12, GRPEL1, EIF1AD, PLA2G2F, PID1, GPR39, C1S, ARHGAP20, FGFR1, TRIM25, PHF21A,
LRATD1, BBLN, PRNP, NFATC2, CXCR1, KATNIP, TNIP2, C2orf68, SPN, CD68, CADM4, PEAR1, HAUS2, ATP13A3, KIAA0513, CACNB3, HSP90AA1, MYO5A, NAALADL1, GCNT2, PRKAR2B, OSBPL3, EPS15, GABRA4, RUNX1,
OR2H1, MXRA7, HTR3A, ATP6V1C2, MAPK8IP3, FAM20B, GPCPD1, GPR137B, ABL2, GAPT, HES2, MDFI, LHPP, ACACA, ZNF2, LRRC28, PDPR, KLK5, MBD6, KLK10, GNL3L, C1orf159, ZBTB7A, PPP6R2, KIF24,
MYD88, UNK, CDC23, TMED1, BPGM, RNF40, ZKSCAN5, HK1, SYNDIG1, JAM3, FGD3, ZNF831, SLC34A2, LPAR5, MUC20, WDR33, CD81, POLR3H, LMOD1, C12orf76, DPYSL4, JMJD8, HAND2, MAST3, TMEM242,
BID, UBR5, DHX8, HOXB2, TMEM219, C6orf120, ZNF513, VCP, ZNF746, E2F2, CALML3, MMP17, TNFAIP1, UBE2J1, RFX1, ELF4, UBE2S, HACD2, ST6GALNAC2, AREL1, KLHL3, SLC8A3, CD37, TBC1D3H, TRL-AAG2-3,
CCDC93, ZNF784, GOLGA1, BCKDK, NFATC1, LHFPL3, ZBTB44, FMNL2, KCNIP3, AARD, MAGIX, CHST15, PHACTR1, OR7D2, KAZN, TSPAN3, ZBTB21, N4BP3, SEC62, CTNS, CLDN2, PCYOX1, SLC37A4, CXADR, BTAF1,
GNPNAT1, SMARCD1, FUT5, SAMD5, C16orf82, GLYR1, ADGRG1, PTPN3, OGDH, PLA2G6, TRIM35, ZNF24, RPGR, PLAGL2, ATP6V1E1, LYRM2, GABRB2, DMRTB1, ATP2B4, WDR20, MBLAC2, EPM2AIP1, NCLN, HSPA12A, TMEM248,
PGBD5, CHID1, TMEM53, GMPPB, MAP6D1, NUDT16, AGFG1, TNFSF12, FNTB, CAMKK1, STIMATE, RND1, PRKCA, CCDC137, NAA40, MPP7, RELT, CMPK1, WDR3, ALDH7A1, FRMD8, MYCBP2, PDGFRB, PPP1R37, SS18L1,
CSNK1D, GDAP2, LINC02915, SNPH, ZNF48, MYO1E, NAT10, BCL11A, DICER1, COPS6, CISH, CST6, ARMC8, STX18, KREMEN1, G6PC1, CABLES2, BPNT2, TKFC, DAG1, APC, CTSV, FOXP3, NRBP1, CHGB,
ZFR2, NTN1, HESX1, FAAP100, PITX2, PTAFR, CC2D2B, CLEC14A, TPM3, CMC4, MYO6, ZDHHC23, OTUD3

Set: hsa-miR-371b-3p
